# alcohol dehydrogenase (NADP+) activity (GO:0008106)

Organism: Caenorhabditis elegans
Source: WormEnrichr library Coexpression Predicted GO Molecular Function 2018
Set type: genes predicted for the term from their co-expression with genes already linked to it

Genes (161):
abhd-3.2, AC3.5, acaa-2, acox-1.4, afmd-2, alh-9, amt-4, anmt-2, aprt-1, apy-1, aqp-8, aqp-9, argn-1, asg-2, atp-5, B0250.5, bca-1, bca-2, best-14, C14B9.10, C26B9.5, C34C12.8, C45E5.1, cbs-1, cdd-2,
ceeh-1, ceeh-2, cpr-5, cpr-8, cri-2, cri-3, ctsa-1.1, ctsa-2, ctsa-4.1, cyn-1, cyp-33C9, daf-22, dhcr-24, dhod-1, dhs-3, dnpp-1, dpm-1, ech-5, ech-7, eif-6, elo-2, elo-5, elo-6, eppl-1, etfa-1,
F09E5.3, F26H9.5, F32H5.1, F35C8.5, F35F10.1, F42H10.6, F53F1.3, F56F10.1, fat-6, fkb-8, gba-1, gcp-2.1, gcst-1, ges-1, glt-1, gly-8, got-1.2, got-2.2, gst-1, gst-10, gst-36, gst-42, gstk-1, gsto-1, gta-1,
haao-1, haf-4, hpd-1, hpo-8, hprt-1, hrg-4, hrg-7, hsd-3, iscu-1, K12H4.7, kat-1, kin-15, klo-1, kmo-1, lcmt-1, lgc-32, mai-2, mct-3, mev-1, misc-1, mpc-1, mpc-2, mppa-1, mrpl-11, mrpl-13,
mrpl-39, mtss-1, natb-1, nduf-9, ndus-8, nmrk-1, nstp-2, nstp-4, oatr-1, pas-2, pas-5, pbs-4, pbs-5, pcp-2, pfn-2, pgk-1, pgp-3, psme-3, qdpr-1, R07E3.4, R07E4.3, R09F10.1, ran-4, rhi-1, rhr-1,
rhr-2, sdhd-1, slc-36.2, slc-9B.2, sod-1, sod-2, spl-1, sucl-2, suox-1, swt-7, T02G5.7, T02H6.11, T10F2.2, T27E9.2, tba-4, tin-13, tomm-20, ttx-7, txt-11, ugt-12, ugt-16, ugt-17, ugt-21, ugt-25, ugt-42,
ugt-48, ugt-58, ugt-66, ugt-7, vem-1, vha-4, vha-9, W02B12.1, Y62E10A.13, Y7A5A.1, zmp-3
